Esophageal cancer
Homo sapiens, Harmonizome dataset GWAS Catalog SNP-Phenotype Associations

A gastrointestinal system cancer that is located_in the esophagus. (Human Disease Ontology, DOID_5041)

Link: https://www.ebi.ac.uk/gwas/search?query=Esophageal cancer
Set type: phenotype
Association: gene-phenotype associations by manual GWAS curation
Measurement: genetic association by data aggregation from genome-wide association and other genetic association studies

Genes (9):
- HECTD4 (HECT domain E3 ubiquitin protein ligase 4)
- ALDH2 (aldehyde dehydrogenase 2 family member)
- ADH1B (alcohol dehydrogenase 1B (class I), beta polypeptide)
- RUNX1 (RUNX family transcription factor 1)
- ACAD10 (acyl-CoA dehydrogenase family member 10)
- PLCE1 (phospholipase C epsilon 1)
- PDE4D (phosphodiesterase 4D)
- CSNK1A1 (casein kinase 1 alpha 1)
- SEMA5B (semaphorin 5B)
